Organism: Homo sapiens
Source: CellMarker 2.0
Tissue: Brain
Condition: normal

Marker genes (2):
- ASCL1 (achaete-scute family bHLH transcription factor 1): experiment (PMID 35210419)
- PAX6 (paired box 6): experiment (PMID 35210419)

Cell type: Late neuronal progenitor cell, Brain
Papers: Single-cell profiling of human subventricular zone progenitors identifies SFRP1 as a target to re-activate progenitors. Nature communications 2022 (PMID 35210419)
